# SPIB (Spi-B transcription factor)

Organism: Homo sapiens
Source: ChEA3 tissue library, pancreas
Content: genes co-expressed with the factor in samples of this tissue

Co-expressed genes (300):
HLA-DOA, HLA-DQB1, IGHM, CDHR4, CD79A, CIITA, EXOC3L4, RP11-715G15.2, CXCL13, PLA2G2D, CR2, NAPSB, IL17REL, IL21R, SPN, DUOX1, TYMP, LILRB1, NIBAN3, IL12RB1, HLA-DRB1, ARHGAP45, PTPN7, MMP25, SEPTIN1,
MAP4K1, ZC3H12D, FGD2, NLRC5, SIGLEC10, ACAP1, LY9, MADCAM1, CD6, CD22, RP11-1166P10.8, GABPB2, HLA-DRB5, CCDC88B, GBP4, IGHD, FCRL2, CCDC17, CLEC2D, C5AR1, CIMAP1B, HLA-DMA, ITGAX, P2RX7, CD79B,
TBC1D10C, LAIR1, LTF, FCRLA, SLFN12L, CD74, TUBA4B, LAT, KLHDC7B, USHBP1, ARHGEF1, LRRC56, SOX8, POU2F2, VPS9D1, FCRL5, HLA-F, CFLAR, CCDC40, CD19, SLC27A1, PLD4, RGS14, ABCA7, MS4A1,
RP11-402J7.2, ZNF276, GAS2L2, IGHV3OR16-13, PAPLN, SCAND2P, ANKS3, GSDMD, ABHD17A, ITGAL, RILPL1, RASAL3, TRIM22, KCNH3, TMC8, NLRC3, ZNF713, RTEL1-TNFRSF6B, CAPS, PDCD1, HLA-DPA1, XAF1, TSLIG3C, BLK, EXOC3L2,
CCL19, PRAM1, PARP10, ZNF37BP, IGSF6, TLR10, ZNF383, TLCD2, MEI1, SP100, APBA3, MYL5, AL354822.1, C2orf81, C2, TMC6, IGHVII-30-43, HSH2D, CPAMD8, BTBD19, CROCCP3, CSF2RB, SBNO2, AC156455.2, MIPOL1,
NOS3, HAGHL, ZBP1, FCMR, TMEM266, ALPK1, RABEP2, CSF3R, ZNF101, SCIMP, NOPCHAP1, COLEC12, C3orf62, SLC25A45, HEXD, ODF2L, GMIP, FCAR, GGA1, FAM227A, ZNF785, CCDC90B, EME2, RPAP2, ADAMTSL3,
ZNF169, RNF125, ELMOD3, UBA7, ZNF500, CROCC2, ZNF665, IRF1, RUFY4, NEIL1, JAK3, BOD1L1, ENTPD1, OGFR, TRIM38, ZNF70, FAM228B, DGKQ, TNFRSF14, CORO1A, NRDE2, CHFR, ARHGAP4, SYT15, FAM193B,
PLEKHM1P1, TCIRG1, TNFSF14, LLNLF-173C4.1, TBC1D8B, SEC14L4, ZFYVE28, DNASE1, NGFR, IGHV3-33, FAM157A, CLUHP3, CCDC200, ADAM32, C5AR2, LINGO3, KIAA1328, DENND6B, IGHV3-21, NFKB2, INTU, ZNF611, MYLK3, ZNF814, HINFP,
HLA-DOB, PROSER3, TMEM212, BORCS8, ZBTB8A, CHST12, CLNK, IKZF3, SZT2, BPTF, FBXO15, RP11-749H20.3, CLK3, LILRB4, ZNF556, EFHC1, DTX1, CROCC, ORAI2, COL9A2, ANKDD1A, CCDC191, PARVG, GGT5, WDR90,
C2orf92, RP11-229P13.2, ZNF471, CARMIL2, HLA-J, ZNF766, AC073065.3, EP400P1, APOBR, SCARF1, RSF1, CFAP74, CCDC169, DRAXIN, LRRIQ1, CCDC57, MAMDC4, AC092933.4, MORN3, RHOT2, TUBGCP6, RASGRP2, SP140L, LIME1, WDR97,
SLC26A8, ANKRD11, KCNK6, TMEM106A, HLA-DRA, TCF25, BCAS3, CFAP157, TSPAN10, RAB4B, FCRL1, ARFGAP1, EGFL8, NEMF, PEAK1, CD7, SFXN2, CCDC180, BDP1, HDAC10, ARID4A, TCHP, DNAAF1, ZSCAN30, PABIR3,
RP11-848G14.5, PHYKPL, MINDY2, NANOG, TRAF5, CIAO3, TRPM2, MICALL2, NBPF14, NEK8, SNX29P2, ZNF440, ASTN2, HLA-DPB1, SLC9A4, CAPN3, TAF8, RP11-252A24.2, RPS6KA5, ZNF829, GOLGB1, INPP5B, ANKRD36B, LRRC57, FLT3LG
